# negative regulation of T-helper 2 cell differentiation (GO:0045629)

Organism: Rattus norvegicus
Source: miEAA, GO Annotations indirect mature

microRNAs (1):
rno-miR-127-3p
